Structure: male organism
Species: Danio rerio
Database: Alliance of Genome Resources curated wild-type expression
Description: Gonochoristic organism that can produce male gametes.
Identifier: ZFA:0000242
Parent terms: is a whole organism
Child terms with annotated genes: testis (1215)
Aspect: zebrafish anatomy
Further genes annotated only to more specific terms: 1076

Genes expressed here (410):
- gabbr1a: (Adult, RT-PCR) PMID:26385780
- gnrhr1: (Adult, RT-PCR) PMID:28400274
- cav2 (caveolin 2): (Adult, RT-PCR) PMID:36077382
- cdnf: (Adult, RT-PCR) PMID:32631936
- rxfp2b (relaxin family peptide receptor 2b): (Adult, RT-PCR) PMID:23008798
- lgsn: (Adult, RT-PCR) PMID:36077382
- sirt1: (Adult, RT-PCR) PMID:26385780; (Adult, RT-PCR) PMID:28686680
- ugt5c2: (Adult, RT-PCR) PMID:24667232
- jak3: (Adult, RT-PCR) PMID:32102330
- dkk1a: (Adult, RNA-seq) PMID:33573230
- gh1: (Adult, RNA in situ) PMID:35733778; (Larval:Days 21-29, RNA in situ) PMID:22116804; 2 more
- vtg2: (Adult, RT-PCR) PMID:29408375
- kiss1: (Adult, RT-PCR) PMID:39475794; (Adult, RT-PCR) PMID:32470472; 6 more
- avpr2l: (Adult, RT-PCR) PMID:38928267
- cdk20: (Adult, RT-PCR) PMID:34943942
- ins: (Adult, RT-PCR) PMID:31504428; (Adult, RT-PCR) PMID:35966057; 1 more
- ect2: (Adult, RNA-seq) PMID:40570569
- gapdhs: (Adult, RT-PCR) PMID:21281742
- atp5pb: (Adult, RT-PCR) PMID:18765295
- mhc1uba (major histocompatibility complex class I UBA): (Adult, RT-PCR) PMID:35864190
- mtnr1aa: (Adult, RT-PCR) PMID:31120653; (Adult, RT-PCR) PMID:30102584
- htr1b: (Adult, RT-PCR) PMID:28487628
- rxfp1: (Adult, RT-PCR) PMID:23008798
- nr5a2: (Adult, RT-PCR) PMID:18950725
- pomt1: (Adult, RT-PCR) PMID:20466645
- g6pc1a.2: (Adult, RT-PCR) PMID:28102299
- nme4: (Adult, RT-PCR) PMID:21394481
- bmp15: (Juvenile:Days 30-44, RT-PCR) PMID:32222764
- eef1a1l1: (Adult, RT-PCR) PMID:21281742
- lgals8b: (Adult, RT-PCR) PMID:35864190
- insl5b: (Adult, RT-PCR) PMID:23008798
- ddc: (Adult, RT-PCR) PMID:38416162
- insrb (insulin receptor b): (Adult, RT-PCR) PMID:28102299; (Adult, RT-PCR) PMID:31504428
- nme7: (Adult, RT-PCR) PMID:21394481
- tph1a: (Adult, RT-PCR) PMID:38416162
- pde6d: (Adult, RNA-seq) PMID:40570569
- cyp24a1: (Adult, RT-PCR) PMID:34943942
- rxfp2l: (Adult, RT-PCR) PMID:23008798
- ora2: (Adult, RNA in situ) PMID:17440615
- xbp1: (Adult, northern) PMID:11685580
- npffr1l3: (Adult, RT-PCR) PMID:33485851
- ddx4: (Juvenile:Days 30-44, RT-PCR) PMID:19249209
- mitfa: (Adult, RT-PCR) PMID:27832141
- spx: (Adult, RT-PCR) PMID:30951724; (Adult, RT-PCR) PMID:29635430
- trim54: (Adult, RT-PCR) PMID:21789205
- ucp2: (Adult, RT-PCR) PMID:33582286
- ugt5a5: (Adult, RT-PCR) PMID:24667232
- angptl3: (Adult, RT-PCR) PMID:36077382
- esr2a: (Adult, RT-PCR) PMID:26385780; (Adult, RT-PCR) PMID:29408375
- cp: (Adult, western) PMID:23413775
- actn1: (Adult, RNA-seq) PMID:40570569
- sult2st3: (Adult, RT-PCR) PMID:34943942
- pvalb8: (Adult, RT-PCR) PMID:24548546
- dio2: (Adult, RT-PCR) PMID:26385780; (Adult, RT-PCR) PMID:29408375
- selenop: (Adult, RT-PCR) PMID:26385780
- gnrhr3: (Adult, RT-PCR) PMID:28400274
- nme5: (Adult, RT-PCR) PMID:21394481
- hsd3b2: (Adult, RT-PCR) PMID:40570569
- sqstm1 (sequestosome 1): (Adult, RT-PCR) PMID:32102330
- insl3: (Adult, RT-PCR) PMID:23008798
- htr1aa: (Adult, RT-PCR) PMID:38416162; (Adult, RT-PCR) PMID:28487628
- dazl: (Adult, RT-PCR) PMID:31669651
- foxn3: (Adult, RT-PCR) PMID:29996093
- pmch: (Adult, RT-PCR) PMID:29635430; (Adult, RT-PCR) PMID:30951724
- krt8: (Adult, mass spec) PMID:23261508
- cyyr1: (Adult, RT-PCR) PMID:21281742
- gnrh2: (Adult, RT-PCR) PMID:30102584; (Adult, RT-PCR) PMID:39475794; 5 more
- plpp4: (Adult, RNA-seq) PMID:33573230
- mtor: (Adult, RT-PCR) PMID:28102299
- gnrhr4: (Adult, RT-PCR) PMID:28400274
- esr2b: (Adult, RT-PCR) PMID:26385780; (Adult, RT-PCR) PMID:29408375
- il1b: (Adult, RT-PCR) PMID:28102299; (Adult, RT-PCR) PMID:32102330
- lef1: (Adult, RNA-seq) PMID:33573230
- stard10: (Adult, RNA-seq) PMID:40570569
- avp: (Adult, RT-PCR) PMID:28487628; (Adult, RT-PCR) PMID:30951724; 2 more
- s1pr2: (Adult, mass spec) PMID:23261508
- tuba7l: (Adult, RNA-seq) PMID:33573230
- apoea (apolipoprotein Ea): (Adult, RT-PCR) PMID:27234028
- insl5a: (Adult, RT-PCR) PMID:23008798
- ppargc1b: (Adult, RT-PCR) PMID:24548546
- msantd4: (Adult, RT-PCR) PMID:35980103
- mtf1: (Adult, RT-PCR) PMID:26385780
- nucb2a: (Adult, RT-PCR) PMID:30951724
- fosl2: (Adult, RT-PCR) PMID:36077499
- foxd3: (Adult, RT-PCR) PMID:27832141
- ctnnbip1: (Adult, RNA-seq) PMID:33573230
- irx3a: (Adult, RT-PCR) PMID:39414090
- asip1: (Adult, RT-PCR) PMID:27832141
- sox11b: (Adult, RT-PCR) PMID:33061816
- cpt1aa: (Adult, RT-PCR) PMID:28102299; (Adult, RT-PCR) PMID:32102330; 1 more
- trim13: (Adult, RT-PCR) PMID:21789205
- socs3a: (Adult, RT-PCR) PMID:33582286
- appb: (Adult, RT-PCR) PMID:27234028
- adcyap1a: (Adult, RT-PCR) PMID:30951724; (Adult, RT-PCR) PMID:29635430
- slc25a35: (Adult, mass spec) PMID:23261508
- star: (Adult, RNA-seq) PMID:33573230; (Adult, RT-PCR) PMID:40570569
- glud1a (glutamate dehydrogenase 1a): (Adult, RT-PCR) PMID:28102299
- ercc2: (Adult, RT-PCR) PMID:22187342
- psen2: (Adult, RT-PCR) PMID:29408375; (Adult, RT-PCR) PMID:27234028
- ugt5a3: (Adult, RT-PCR) PMID:24667232
- gfap: (Adult, RT-PCR) PMID:29408375; (Adult, RT-PCR) PMID:26385780; 1 more
- insra: (Adult, RT-PCR) PMID:31504428; (Adult, RT-PCR) PMID:28102299
- atg12: (Adult, RT-PCR) PMID:33582286
- npvf: (Adult, RT-PCR) PMID:30951724; (Adult, RT-PCR) PMID:31202720; 2 more
- cap2: (Adult, immunohistochemistry) PMID:23022774
- irg1l: (Adult, RNA-seq) PMID:33573230
- anpepb.1 (alanyl aminopeptidase, membrane b, tandem duplicate 1): (Adult, RT-PCR) PMID:28102299
- cimap1b: (Adult, RT-PCR) PMID:31669651
- pfkma: (Adult, RT-PCR) PMID:28102299
- zbtb16a: (Adult, RT-PCR) PMID:40570569
- igfbp1a (insulin like growth factor binding protein 1a): (Adult, RT-PCR) PMID:35966057
- cyp2aa1: (Adult, RT-PCR) PMID:23726801
- wt1a: (Adult, RT-PCR) PMID:26385780
- tgfb1b: (Adult, RT-PCR) PMID:34943942
- rxfp3.3a3: (Adult, RT-PCR) PMID:23008798
- ugt5a1: (Adult, RT-PCR) PMID:24667232
- sycp3: (Adult, RNA-seq) PMID:33573230; (Adult, RT-PCR) PMID:31669651
- acaca: (Adult, RT-PCR) PMID:28102299; (Adult, RT-PCR) PMID:33582286; 1 more
- harbi1: (Adult, RT-PCR) PMID:35980103
- sod1: (Adult, RT-PCR) PMID:26385780
- ahcyl2a: (Adult, RT-PCR) PMID:37256068
- hspa5: (Adult, RT-PCR) PMID:33582286
- tpx2: (Adult, RNA-seq) PMID:40570569
- pde5aa: (Adult, RT-PCR) PMID:31654676
- lhb: (Adult, RT-PCR) PMID:34181932; (Adult, RT-PCR) PMID:29635430; 3 more
- kitb: (Adult, RT-PCR) PMID:27832141
- nme2b.1: (Adult, RT-PCR) PMID:21394481
- avpr1ab: (Adult, RT-PCR) PMID:38928267
- zp3: (Adult, RNA-seq) PMID:40570569
- pnpla2: (Adult, RT-PCR) PMID:28102299
- fosl1a: (Adult, RT-PCR) PMID:36077499
- hcrt: (Adult, RT-PCR) PMID:26385780; (Adult, RT-PCR) PMID:31202720; 3 more
- maoa: (Adult, RT-PCR) PMID:38416162
- slc6a4b: (Adult, RT-PCR) PMID:38416162; (Adult, RT-PCR) PMID:28487628
- pou4f1: (Adult, immunohistochemistry) PMID:36077382
- asns: (Adult, RT-PCR) PMID:28102299
- shank2a: (Adult, RT-PCR) PMID:36768529
- ndufs3: (Adult, RT-PCR) PMID:18765295; (Adult, western) PMID:18765295
- dvl3a: (Adult, RNA-seq) PMID:33573230
- tgfb1a: (Adult, RT-PCR) PMID:28102299
- nme3: (Adult, RT-PCR) PMID:21394481
- foxl2a: (Juvenile:Days 30-44, RT-PCR) PMID:32222764
- eif2ak3: (Adult, RT-PCR) PMID:33582286
- kita (KIT proto-oncogene, receptor tyrosine kinase a): (Adult, RT-PCR) PMID:27832141
- igfbp2a (insulin like growth factor binding protein 2a): (Adult, RT-PCR) PMID:24548546
- caspa: (Adult, RT-PCR) PMID:32102330
- actb2: (Adult, RT-PCR) PMID:21281742
- casp9: (Juvenile:Days 30-44, RT-PCR) PMID:32222764
- mbpa (myelin basic protein a): (Adult, RT-PCR) PMID:26385780
- atf6: (Adult, RT-PCR) PMID:33582286
- pmvk (phosphomevalonate kinase): (Adult, RT-PCR) PMID:29408375
- msantd2: (Adult, RT-PCR) PMID:35980103
- dio1: (Adult, RT-PCR) PMID:26385780
- comta (catechol-O-methyltransferase a): (Adult, RT-PCR) PMID:21371608
- pkmb: (Adult, RT-PCR) PMID:31504428
- rln1: (Adult, RT-PCR) PMID:23008798
- nme9: (Adult, RT-PCR) PMID:21394481
- hpxa: (Adult, mass spec) PMID:23261508
- gnrhr2: (Adult, RT-PCR) PMID:28400274
- siah2l: (Adult, mass spec) PMID:23261508
- ctnnb1: (Adult, RT-PCR) PMID:29408375
- rxfp3.2a (relaxin family peptide receptor 3.2a): (Adult, RT-PCR) PMID:23008798
- igf1: (Adult, RT-PCR) PMID:26385780; (Adult, RT-PCR) PMID:30951724; 3 more
- fshb: (Adult, RT-PCR) PMID:29196300; (Adult, RT-PCR) PMID:29635430; 4 more
- maf1a (MAF1 homolog, negative regulator of RNA polymerase III a): (Adult, RT-PCR) PMID:29408375
- slc25a5: (Adult, RT-PCR) PMID:21281742
- vangl2: (Adult, RT-PCR) PMID:36077382
- fto: (Adult, RT-PCR) PMID:39414090
- ldlra: (Adult, RT-PCR) PMID:29408375
- avpr1aa: (Adult, RT-PCR) PMID:38928267
- psen1: (Adult, RT-PCR) PMID:27234028
- bbc3 (BCL2 binding component 3): (Adult, RT-PCR) PMID:23349637; (Juvenile:Days 30-44, RT-PCR) PMID:23349637
- cyp19a1a: (Adult, RT-PCR) PMID:26385780
- pkma: (Adult, RT-PCR) PMID:28102299
- pparab: (Adult, RT-PCR) PMID:33582286
- gcgra: (Adult, RT-PCR) PMID:31504428
- glud1b: (Adult, RT-PCR) PMID:28102299
- ptges2: (Adult, RT-PCR) PMID:20362066; (Adult, RT-PCR) PMID:26385780
- rxfp3.3a1: (Adult, RT-PCR) PMID:23008798
- ddit3: (Adult, RT-PCR) PMID:33582286
- nanog (nanog homeobox): (Adult, RNA-seq) PMID:40570569
- nme2b.2: (Adult, RT-PCR) PMID:21394481
- mir214a: (Juvenile:Days 45-89, RT-PCR) PMID:29487295
- hsd11b2: (Adult, RT-PCR) PMID:30718621; (Adult, RT-PCR) PMID:34943942
- hsp90aa1.2: (Adult, RT-PCR) PMID:37256068
- hamp: (Adult, RT-PCR) PMID:33582286
- kiss1rb: (Adult, RT-PCR) PMID:32470472
- oxt: (Adult, RT-PCR) PMID:30951724
- avpr2aa: (Adult, RT-PCR) PMID:38928267
- sox11a: (Adult, RT-PCR) PMID:33061816
- twsg1b: (Adult, mass spec) PMID:23261508
- avpr2ab: (Adult, RT-PCR) PMID:38928267
- ahr1a: (Adult, RT-PCR) PMID:29408375; (Adult, RT-PCR) PMID:37256068
- pfklb: (Adult, RT-PCR) PMID:28102299
- gck: (Adult, RT-PCR) PMID:32102330
- bdnf: (Adult, RT-PCR) PMID:28487628
- bcl2a: (Adult, RT-PCR) PMID:32102330
- bfsp2: (Adult, RT-PCR) PMID:36077382
- siva1: (Adult, RT-PCR) PMID:32102330
- becn1: (Adult, RT-PCR) PMID:33582286
- sox9a: (Adult, RT-PCR) PMID:40570569; (Adult, RT-PCR) PMID:29272351
- igfbp7: (Adult, RT-PCR) PMID:35966057
- cyp3c2: (Adult, RT-PCR) PMID:35864190
- ora1: (Adult, RNA in situ) PMID:17440615
- igfbp5b: (Adult, RT-PCR) PMID:20081093
- xiap: (Adult, RT-PCR) PMID:29408375
- lipea (lipase E, hormone sensitive type a): (Adult, RT-PCR) PMID:28102299
- tshba: (Adult, RNA in situ) PMID:35733778
- npffr1l1: (Adult, RT-PCR) PMID:33485851
- cox4i1: (Adult, RT-PCR) PMID:18765295
- tnfa: (Adult, RT-PCR) PMID:32102330; (Adult, RT-PCR) PMID:28102299; 1 more
- rxfp3.2b: (Adult, RT-PCR) PMID:23008798
- rln3b: (Adult, RT-PCR) PMID:23008798
- acox3: (Adult, RT-PCR) PMID:32102330; (Adult, RT-PCR) PMID:33582286; 1 more
- gcgrb: (Adult, RT-PCR) PMID:31504428
- tpma: (Adult, mass spec) PMID:23261508
- cyp11a1.1: (Juvenile:Days 30-44, RT-PCR) PMID:32222764; (Adult, RNA-seq) PMID:33573230
- casp8: (Adult, RT-PCR) PMID:29408375
- tac1 (tachykinin precursor 1): (Adult, immunohistochemistry) PMID:33763023; (Adult, RNA in situ) PMID:33763023
- kcnk10b: (Adult, RT-PCR) PMID:31120653; (Adult, RT-PCR) PMID:30102584; 1 more
- cdkn1a: (Juvenile:Days 30-44, RT-PCR) PMID:23349637; (Adult, RT-PCR) PMID:23349637
- slc5a8l: (Adult, mass spec) PMID:23261508
- agxtb: (Adult, RT-PCR) PMID:37256068
- amh (anti-Mullerian hormone): (Adult, RNA-seq) PMID:33573230; (Adult, RT-PCR) PMID:29272351; 1 more
- gys1: (Adult, RT-PCR) PMID:28102299; (Adult, RT-PCR) PMID:32102330
- tph1b: (Adult, RT-PCR) PMID:38416162
- pik3r1: (Adult, RT-PCR) PMID:32102330
- synprb: (Adult, RT-PCR) PMID:26385780
- scn1ba: (Adult, RNA-seq) PMID:40570569
- dgat2: (Adult, RT-PCR) PMID:28102299
- nme6: (Adult, RT-PCR) PMID:21394481
- dct: (Adult, RT-PCR) PMID:27832141
- sod2: (Adult, RT-PCR) PMID:26385780; (Adult, RT-PCR) PMID:39114488
- cyp17a1: (Adult, RT-PCR) PMID:40570569
- cby1: (Adult, RT-PCR) PMID:33131181
- vtg3: (Adult, RT-PCR) PMID:29408375
- saa: (Adult, RT-PCR) PMID:35864190
- aldob: (Adult, RT-PCR) PMID:33582286
- nanos2: (Adult, RT-PCR) PMID:40570569; (Adult, RT-PCR) PMID:31669651
- apoeb: (Adult, RT-PCR) PMID:27234028; (Adult, RT-PCR) PMID:29408375
- slc6a3: (Adult, RT-PCR) PMID:18499199
- mc1r: (Adult, RT-PCR) PMID:27832141
- msantd1: (Adult, RT-PCR) PMID:35980103
- esr1: (Adult, RT-PCR) PMID:26385780; (Adult, RT-PCR) PMID:29408375
- fosl1b: (Adult, RT-PCR) PMID:36077499
- ccdc24: (Adult, RT-PCR) PMID:36077382
- casp3a: (Juvenile:Days 30-44, RT-PCR) PMID:32222764; (Adult, RT-PCR) PMID:29408375
- scn1laa: (Adult, RNA-seq) PMID:40570569
- rxfp3.3a2 (relaxin family peptide receptor 3.3a2): (Adult, RT-PCR) PMID:23008798
- ehhadh: (Adult, RT-PCR) PMID:28102299
- vtg1 (vitellogenin 1): (Adult, RT-PCR) PMID:29408375
- kiss2: (Adult, RNA in situ) PMID:33763023; (Adult, RNA in situ) PMID:24484170; 9 more
- pmchl (pro-melanin-concentrating hormone, like): (Adult, RT-PCR) PMID:26385780
- mtnr1c: (Adult, RT-PCR) PMID:31120653; (Adult, RT-PCR) PMID:30102584
- slc6a4a (solute carrier family 6 member 4a): (Adult, RT-PCR) PMID:38416162; (Adult, RT-PCR) PMID:28487628
- shank2b: (Adult, RT-PCR) PMID:36768529
- fasn: (Adult, RT-PCR) PMID:32102330; (Adult, RT-PCR) PMID:33582286; 1 more
- adcyap1b: (Adult, RT-PCR) PMID:30951724
- slc18a2: (Adult, RT-PCR) PMID:38416162
- ar (androgen receptor): (Adult, RT-PCR) PMID:26385780; (Adult, RT-PCR) PMID:40570569; 1 more
- cbsb: (Adult, RT-PCR) PMID:37256068
- thrb: (Adult, RT-PCR) PMID:29408375
- igf1ra: (Adult, RT-PCR) PMID:35966057
- sh3bp5b (SH3-domain binding protein 5b (BTK-associated)): (Adult, RT-PCR) PMID:35864190
- elovl2 (ELOVL fatty acid elongase 2): (Adult, RT-PCR) PMID:29408375
- sod3b: (Adult, RT-PCR) PMID:26385780
- pimr153 (Pim proto-oncogene, serine/threonine kinase, related 153): (Adult, RNA-seq) PMID:40570569
- ache: (Adult, RT-PCR) PMID:24548546; (Adult, RT-PCR) PMID:30718621
- dab2: (Adult, RNA-seq) PMID:40570569
- atg7: (Adult, RT-PCR) PMID:33582286; (Adult, RT-PCR) PMID:32102330
- hbbe1.1: (Adult, western) PMID:23413775
- igfbp1b: (Adult, RT-PCR) PMID:35966057
- ccng1: (Juvenile:Days 30-44, RT-PCR) PMID:23349637; (Adult, RT-PCR) PMID:23349637
- pomca: (Adult, RT-PCR) PMID:26385780; (Adult, RNA in situ) PMID:35733778; 2 more
- baxa: (Adult, RT-PCR) PMID:26385780; (Adult, RT-PCR) PMID:32102330
- g6pc1a.1: (Adult, RT-PCR) PMID:32102330; (Adult, RT-PCR) PMID:31504428
- trim25: (Adult, RT-PCR) PMID:21789205
- gper1 (G protein-coupled estrogen receptor 1): (Adult, RT-PCR) PMID:29408375
- atg5: (Adult, RT-PCR) PMID:32102330; (Adult, RT-PCR) PMID:33582286
- tyrp1b: (Adult, RT-PCR) PMID:27832141
- bcl10: (Adult, western) PMID:25849213
- tph2: (Adult, RT-PCR) PMID:38416162
- kiss1ra (KISS1 receptor a): (Adult, RT-PCR) PMID:32470472
- ptgs2b: (Adult, RT-PCR) PMID:26385780
- kcnk10a: (Adult, RT-PCR) PMID:29074372; (Adult, RT-PCR) PMID:31120653; 1 more
- fads2: (Adult, RT-PCR) PMID:33582286
- sox4a: (Adult, RNA-seq) PMID:40570569
- tyr: (Adult, RT-PCR) PMID:27832141
- mycb: (Adult, RT-PCR) PMID:29996093
- hp: (Adult, RT-PCR) PMID:35864190
- mt-cyb: (Adult, RT-PCR) PMID:18765295
- srebf1 (sterol regulatory element binding transcription factor 1): (Adult, RT-PCR) PMID:29408375; (Adult, RT-PCR) PMID:32102330; 1 more
- igf2b: (Adult, RT-PCR) PMID:35966057
- mtnr1ba: (Adult, RT-PCR) PMID:30102584; (Adult, RT-PCR) PMID:31120653
- igf2a: (Adult, RT-PCR) PMID:35966057
- nr3c1: (Adult, RT-PCR) PMID:28487628; (Adult, RT-PCR) PMID:30718621
- slc24a5: (Adult, RT-PCR) PMID:27832141
- igf2bp3: (Adult, RT-PCR) PMID:24548546; (Adult, RNA-seq) PMID:40570569
- akt1s1: (Adult, RT-PCR) PMID:32102330
- naif1: (Adult, RT-PCR) PMID:35980103
- ptgdsb.1: (Adult, RT-PCR) PMID:20362066; (Adult, RT-PCR) PMID:26385780; 1 more
- tac3b: (Adult, RT-PCR) PMID:31202720
- prkaa1: (Adult, RT-PCR) PMID:28686680
- ugt5a4: (Adult, RT-PCR) PMID:24667232
- piwil1: (Adult, RT-PCR) PMID:40570569; (Adult, RT-PCR) PMID:31669651
- iqub: (Adult, RNA-seq) PMID:40570569
- pparg: (Adult, RT-PCR) PMID:35427795; (Adult, RT-PCR) PMID:29408375; 2 more
- foxj1b: (Adult, RNA-seq) PMID:40570569
- mtch2: (Adult, RT-PCR) PMID:27468124
- hspa8: (Adult, mass spec) PMID:23261508
- tyrp1a: (Adult, RT-PCR) PMID:27832141
- clu: (Adult, RT-PCR) PMID:21385939
- prkar1b: (Adult, RNA-seq) PMID:40570569
- mfap4.12: (Adult, RT-PCR) PMID:35864190
- rnasel2 (ribonuclease like 2): (Adult, RT-PCR) PMID:35864190
- slc2a12: (Adult, RT-PCR) PMID:31504428
- igfbp5a: (Adult, RT-PCR) PMID:20081093
- nlrp3l2: (Adult, RT-PCR) PMID:35864190
- cyp19a1b (cytochrome P450 family 19 subfamily A member 1b): (Adult, RT-PCR) PMID:26385780; (Adult, RT-PCR) PMID:39475794; 1 more
- tp53: (Adult, immunohistochemistry) PMID:32102330; (Juvenile:Days 30-44, RT-PCR) PMID:32222764; 1 more
- cyp20a1: (Adult, RT-PCR) PMID:26853319
- sult3st2: (Adult, RT-PCR) PMID:18644423
- sox10: (Adult, RT-PCR) PMID:27832141
- ugt5c3: (Adult, RT-PCR) PMID:24667232
- sult3st1: (Adult, RT-PCR) PMID:18644423
- park7: (Adult, mass spec) PMID:23261508
- kcnk2b: (Adult, RT-PCR) PMID:30102584; (Adult, RT-PCR) PMID:31120653; 1 more
- psip1b: (Adult, RNA-seq) PMID:40570569
- coch: (Adult, RT-PCR) PMID:35864190
- mcl1a: (Adult, RT-PCR) PMID:32102330
- prl: (Adult, RNA in situ) PMID:35733778; (Adult, RT-PCR) PMID:28487628; 1 more
- stat3: (Adult, RT-PCR) PMID:32102330
- dnajc3a: (Adult, RT-PCR) PMID:33582286
- mt-co1: (Adult, RT-PCR) PMID:18765295
- rxfp2a: (Adult, RT-PCR) PMID:23008798
- cygb1: (Adult, RT-PCR) PMID:37549740
- tnfb: (Adult, RT-PCR) PMID:32102330
- th: (Adult, RT-PCR) PMID:26385780
- igf1rb (insulin like growth factor 1b receptor): (Adult, RT-PCR) PMID:35966057
- gpsm2: (Adult, RNA-seq) PMID:40570569
- ptges: (Adult, RT-PCR) PMID:29408375
- bbox1: (Adult, RT-PCR) PMID:28102299
- figla: (Juvenile:Days 30-44, RT-PCR) PMID:32222764
- gnrh3: (Adult, RT-PCR) PMID:30102584; (Adult, RT-PCR) PMID:28400274; 8 more
- hk1: (Adult, RT-PCR) PMID:32102330; (Adult, RT-PCR) PMID:31504428
- rela: (Adult, RT-PCR) PMID:32102330
- elavl3: (Adult, RT-PCR) PMID:26385780
- pde5ab: (Adult, RT-PCR) PMID:31654676
- rxfp3.3b: (Adult, RT-PCR) PMID:23008798
- waplb: (Adult, RNA-seq) PMID:40570569
- cpeb4a: (Adult, RNA-seq) PMID:40570569
- ppargc1a: (Adult, RT-PCR) PMID:28686680
- htr2b: (Adult, RT-PCR) PMID:28487628
- slc2a2: (Adult, RT-PCR) PMID:31504428
- rln3a: (Adult, RT-PCR) PMID:23008798
- actb1: (Adult, mass spec) PMID:23261508
- igfbp3: (Adult, RT-PCR) PMID:35966057
- nme2a: (Adult, RT-PCR) PMID:21394481
- nfkb2: (Adult, RT-PCR) PMID:32102330
- pomt2: (Adult, RT-PCR) PMID:20466645
- gys2: (Adult, RT-PCR) PMID:28102299; (Adult, RT-PCR) PMID:31504428
- cga: (Adult, RT-PCR) PMID:30951724; (Adult, RT-PCR) PMID:29635430
- smurf2 (SMAD specific E3 ubiquitin protein ligase 2): (Adult, RT-PCR) PMID:24548546
- appa: (Adult, RT-PCR) PMID:27234028
- dnal4b: (Adult, RNA-seq) PMID:40570569
- crybgx: (Adult, RT-PCR) PMID:36077382
- pias2: (Adult, RNA-seq) PMID:40570569
- scg2a: (Adult, RT-PCR) PMID:29635430; (Adult, RT-PCR) PMID:30951724
- htr1ab: (Adult, RT-PCR) PMID:38416162
- fosaa: (Adult, RT-PCR) PMID:36077499
- tac3a (tachykinin precursor 3a): (Adult, RT-PCR) PMID:30951724; (Adult, RT-PCR) PMID:32470472; 1 more
- lmo4la (LIM domain only 4-like a): (Adult, RT-PCR) PMID:24548546
- cd36: (Adult, RT-PCR) PMID:28102299; (Adult, RT-PCR) PMID:32102330; 1 more
- ern2: (Adult, RT-PCR) PMID:33582286
- zar1l: (Adult, RNA-seq) PMID:40570569
- ptgs2a: (Adult, RT-PCR) PMID:26385780
- dmrt1: (Adult, RNA-seq) PMID:33573230; (Adult, RT-PCR) PMID:40570569; 1 more
- pck1: (Adult, RT-PCR) PMID:28102299; (Adult, RT-PCR) PMID:35966057; 2 more
- pklr (pyruvate kinase L/R): (Adult, RT-PCR) PMID:32102330; (Adult, RT-PCR) PMID:28102299
- slc15a1b: (Adult, RT-PCR) PMID:28102299
- map1ab: (Adult, RNA-seq) PMID:40570569
- arhgef40: (Adult, RT-PCR) PMID:36077382
- myca: (Adult, RT-PCR) PMID:33582286
- npy (neuropeptide Y): (Adult, RT-PCR) PMID:31202720; (Adult, RT-PCR) PMID:29635430; 2 more
- atg3: (Adult, RT-PCR) PMID:33582286
- ccnb3 (cyclin B3): (Adult, RNA-seq) PMID:40570569
- cyp1a: (Adult, RT-PCR) PMID:29408375
- fosb: (Adult, RT-PCR) PMID:36077499
- fosab: (Adult, RT-PCR) PMID:36077499; (Adult, RT-PCR) PMID:28487628; 1 more
- ppp1r10: (Adult, RNA-seq) PMID:40570569
- sdhb (succinate dehydrogenase complex, subunit B, iron sulfur (Ip)): (Adult, western) PMID:18765295; (Adult, RT-PCR) PMID:18765295
- focad: (Adult, RT-PCR) PMID:35864190; (Adult, western) PMID:35864190
- npffr1l2: (Adult, RT-PCR) PMID:33485851
- nr3c2: (Adult, RT-PCR) PMID:28487628
- apoda.2: (Adult, RNA-seq) PMID:40570569
- pik3ca (phosphatidylinositol-4,5-bisphosphate 3-kinase, catalytic subunit alpha): (Adult, RT-PCR) PMID:32102330
- cldn11b: (Adult, RNA-seq) PMID:40570569
- pnpo: (Adult, RT-PCR) PMID:31616300
- grik3: (Adult, RNA-seq) PMID:33573230
- rxfp3: (Adult, RT-PCR) PMID:23008798
- gabbr1b: (Adult, RT-PCR) PMID:26385780
- lepr (leptin receptor): (Adult, RT-PCR) PMID:30718259
- nav2a: (Adult, RNA-seq) PMID:40570569
- cyp2aa2: (Adult, RT-PCR) PMID:23726801
- atp5f1a: (Adult, western) PMID:18765295; (Adult, RT-PCR) PMID:18765295
- plekhh1: (Adult, mass spec) PMID:23261508
- agrp: (Adult, RT-PCR) PMID:30951724; (Adult, RT-PCR) PMID:29635430; 1 more
- lpla: (Adult, RT-PCR) PMID:28102299
- igf3: (Adult, RT-PCR) PMID:35966057
- tssk6: (Adult, RT-PCR) PMID:40570569
